# UNC80

Organism: Homo sapiens
Source: miEAA, NPInter mature

microRNAs (47):
- hsa-miR-103a-2-5p
- hsa-miR-107
- hsa-miR-125a-3p
- hsa-miR-139-3p
- hsa-miR-148b-3p
- hsa-miR-155-3p
- hsa-miR-15a-3p
- hsa-miR-15b-3p
- hsa-miR-16-1-3p
- hsa-miR-181a-3p
- hsa-miR-181b-5p
- hsa-miR-181c-3p
- hsa-miR-181d-5p
- hsa-miR-183-3p
- hsa-miR-194-5p
- hsa-miR-195-3p
- hsa-miR-208a-3p
- hsa-miR-2115-3p
- hsa-miR-3074-3p
- hsa-miR-32-3p
- hsa-miR-323a-3p
- hsa-miR-361-3p
- hsa-miR-374a-3p
- hsa-miR-377-3p
- hsa-miR-424-3p
- hsa-miR-4262
- hsa-miR-4272
- hsa-miR-4282
- hsa-miR-4328
- hsa-miR-466
- hsa-miR-491-3p
- hsa-miR-497-3p
- hsa-miR-501-3p
- hsa-miR-503-5p
- hsa-miR-543
- hsa-miR-545-3p
- hsa-miR-548g-3p
- hsa-miR-552-3p
- hsa-miR-576-3p
- hsa-miR-584-5p
- hsa-miR-597-5p
- hsa-miR-603
- hsa-miR-625-3p
- hsa-miR-646
- hsa-miR-671-3p
- hsa-miR-885-3p
- hsa-miR-938
